Organism: Homo sapiens
Source: ChEA3 tissue library, ovary
Content: genes co-expressed with the factor in samples of this tissue

Co-expressed genes (300):
VN1R20P, RP1-34L19.1, MTCYBP5, AC092646.1, RP11-96J15.1, RP1-48J14.1, KRT18P67, RP3-389A20.2, OR4Q2, TPRX1P1, RPL12P5, ACTN4P2, RP11-822E23.4, SGCG, HOXC12, HMGB1P35, PROP1, RP11-359I18.1, RBMS1P1, TSEN2P1, RP11-312J18.3, RP11-597A11.3, TAS2R60, EXOSC3P2, CH507-210P18.3,
PPP1R11P2, RP4-604A21.1, LEUTX, COX6A2, AC026248.1, RP11-613E4.5, HS1BP3, RP11-157G21.2, OSTF1P1, RP11-566K11.2, SOX5P1, MTND5P16, NDUFA9P1, TRAV21, RP11-534L6.3, HSD3B7, L34079.2, RP11-462H3.2, SIGLEC22P, ENTPD4, GHSR, RP5-892F13.2, RP11-101E5.7, AC103564.6, TP53TG3E,
SLC9A4, SIRT4, BRD7P1, RP11-75L1.2, OR5A2, VDAC1P12, TAS2R4, CTD-2132N18.3, CRIPTOP7, PIGV, LPAR6, CCDC187, TP53TG3C, RP11-144O23.22, RP11-33I11.3, SUMO1P4, AC073850.6, SCAND2P, RPL13AP6, TPRXL, RP11-586D19.1, DBN1, TSNAX, EIF4EP5, FGL2,
AC069513.1, CYP4F35P, PLEKHG3, FYRD1, CDK15, GS1-115G20.2, RP11-120K18.3, RP11-613M10.9, GU182352.1, DYNLL1P3, ATP5MC1P7, USP17L17, BCL2L2, OR8B7P, IL17RA, EEF1A1P32, SMARCE1P5, RP11-807E13.3, CLEC3B, IGLV4-60, DCAF8, DECR2, GJA4, USP17L21, FFAR4,
AC087499.7, OR51B4, RNF215, OR1H1P, WDR82P1, ANKRD17, OR4F13P, IL10RA, MTM1, PSMG4, RP11-568J23.1, LYVE1, GLRX3P2, LLNLF-176F2.1, TAF9BP1, ZNF354A, PLIN2, GBGT1, BNIP5, GAB1, ZFP14, EXOC6, SLFNL1, SPEM1, DNAH17,
UTP14A, MTRF1LP2, SCIMP, FER1L5, ZFYVE28, EP400P1, DNAH2, SMAD9, FAM81A, RABEPK, C3AR1, SAMD3, NLRP5, GDI2P2, ZNF614, RP11-665C16.9, ANGPT2, TPM3P8, RP1-228P16.7, TMEM204, ASNSP6, TRBV7-2, VIPR1, AC008850.3, CLNK,
LYPLA2P1, FRRS1L, FATE1, NXPH3, CFAP74, FIP1L1, RP11-1166P10.1, GCNT1P3, NOL3, RGS8, CCNJL, SLC68A1, RP11-488L18.3, VGLL3, MUC5AC, KRT8P48, KRT8P37, CCL13, CLEC10A, C2CD3, C1orf167, AP000687.1, REXO1L12P, SLC16A14P1, WFDC8,
COL27A1, PNMA5, AP4M1, LDHBP1, TCL1A, AKR1B15, CALML5, C22orf39, PROSER3, FPR2, MTND2P29, ALOX15B, ACVRL1, ELOA3BP, AP2A2, LDLRAD2, ANKRD39, GUSBP12, ABCF1, SNX31, TRA2A, HNRNPA1P70, CABP1, SBNO2, CCDC140,
ZNF764, ZBTB37, SMARCAL1, SZT2, EIF4A1P1, ATF2, ZNF891, ZNF200, MTMR12, PRKG1, HADHB, MARCHF1, AL590235.1, CLVS2, CDC37P1, TNRC18P1, HSPA7, MPO, ZNF674, RP4-666O22.3, PLPP2, CCDC174, TMF1, ST20, RP5-836E8.1,
HLA-W, RP11-88L20.1, USP37, SCB-64M4.1, GBP5, PVRIG, KIF6, SELENOT, PMM1, ZNF224, ABC7-42404400C24.1, JAK3, PNPLA8, DXO, SRP54-AS1, MAPKAPK5, GAPDHP53, KDM2B, ARHGAP25, EFCAB13, SCARA5, IL3RA, RP11-748L13.2, CCNB3P1, GS1-542M4.3,
KLF2P4, RCC2P3, AC005077.7, IGHV3-19, XYLB, RP11-60C6.8, PTMAP8, SLC25A38, RPL23AP66, RP11-615J4.4, FEZF1, SLC9A5, RP11-81A1.3, RP11-576N17.3, COX11P1, RP11-493E3.1, DNM1P28, IZUMO2, ZNF615, NOD1, TNFRSF11A, EIF2AK3, RSRP1, RP11-498E11.2, C10orf71,
RNF2, MAGEA13P, FCRL3, NELFE, RP11-270M14.1, ZNF524, AC009060.1, CHCHD7, SDC4P, TSPAN19, VPS41, KLHL6, CYP4A22, NDUFB4, RP11-325P15.1, CHRNA2, EPB41L3, KLHDC8B, PRR30, JRK, RPS2P1, POMC, CFLAR, GGT6, SLC9A6

Transcription factor: REL (REL proto-oncogene, NF-kB subunit)
